Organism: Homo sapiens
Source: DisGeNET, all sources
Class: Neoplastic Process

Score 0.1 to 0.3 (15):
BMPR1A FGFR1 MSH6 KRAS EPCAM MLH1 MSH2 PIK3CA PMS1 PMS2 RPS20 TGFBR2 FAN1 MLH3 SEMA4A

Score below 0.1, mostly text-mined (2):
TNFSF10, TNFRSF11A

Disease: Neoplasm of skeletal system
UMLS: C2732838
